# ofd1

Organism: Homo sapiens
Source: Harmonizome dataset GeneRIF Biological Term Annotations
Set type: biological term
Association: gene-biological term associations from literature-supported statements describing functions of genes
Measurement: association by literature curation

oral-facial-digital syndrome 1. This gene is located on the X chromosome and encodes a centrosomal protein. A knockout mouse model has been used to study the effect of mutations in this gene. The mouse gene is also located on the X chromosome, however, unlike the human gene it is not subject to X inactivation. Mutations in this gene are associated with oral-facial-digital syndrome type I and Simpson-Golabi-Behmel syndrome type 2. Many pseudogenes have been identified; a single pseudogene is found on chromosome 5 while as many as fifteen have been found on the Y chromosome. Alternatively spliced transcripts have been described for this gene but the biological validity of these transcripts has not been determined. [provided by RefSeq, Jul 2008] (NCBI Entrez Gene Database, 8481)

Genes (4):
BBS1 OFD1 LCA5 BBS4
